Transcription factor: ZNF667 (zinc finger protein 667)
Species: Homo sapiens
Database: ChEA3 tissue library, prostate
Content: genes co-expressed with the factor in samples of this tissue

Co-expressed genes (300):
FAM227A ZFP14 ZNF793 TEX9 ZNF506 NIBAN3 ZNF470 FAM47E ZNF891 RP11-455G16.1 CCDC125 KIR3DX1 ZNF333 ZNF493 OLA1P3 PDE6A ZNF382 ZNF347 ERVW-1 CRYBB2P1 AL023806.1 ZNF621 ZNF562 C12orf76 ICA1L
MBD5 ATXN3 ASPA GPR155 FAM221A ZNF233 ZNF26 C8orf34 ANKLE1 SLC27A5 POU5F2 FGF13 ZNF519 AKR1B15 RP11-307A17.2 CCDC30 CYB5R5 ZNF445 ZNF611 SMAD2 SPATA6L SLC14A2 ZNF200 TPH2 PLEKHA5
SLFN12L RP11-124L9.2 ZNF814 TCAF2 ZDHHC15 KLHL6 SLC60A2 C4BPB PCDHA4 SHPRH KLRD1 FAM241A AGO3 HELB ZNF670-ZNF695 ALG11 CTCFL AMN1 CATSPER2 B4GALNT2 CEP43 ZNF431 ABCA9 GTF2IRD2 KLF8
ZNF37BP EFCAB6 RP11-10O17.1 MTO1 WTIP ZNF713 ITK MTRFR HLA-DQA1 ZNF37A KYNU GALR1 AP4S1 DMAC2L STK33 NOPCHAP1 CTD-2554C21.2 TMC2 TRMT9B ZNF660 ZNF549 CTD-2245F17.3 CYB5R4 GADL1 HYKK
ACOT11 SHC4 ARL17B ZNF850 GABPB2 KATNAL2 SLC35E3 ZNF568 CAPS2 ZNF141 TYW5 ACSM2A RP5-1000K24.2 ZNF674 CFLAR ZSCAN30 MDM4 RPAP2 ABRAXAS1 CCDC122 ODF2L ZNF283 SPEF2 NXNL2 REL
ZNF8 CNKSR3 MPV17L TIGD1 HERC2P8 HERC2P5 ZNF321P RPS6KA5 HOOK3 TCTN1 MACROD2 C5AR2 TTC7B ZNF439 TOGARAM2 ZNF665 CACNA1A ADH4 ACTR3C ZNF587 ZNF587B DRC8 ANKS4B IGFL4 HINFP
CCDC66 FBXL20 LINC02210 LTO1 RP11-551L14.4 KIAA2012 ZNF280D NEDD4 NPHP3 ZNF268 WHAMMP3 INO80C MIPOL1 UNC80 NPAP1 GPALPP1 MCF2L2 NPIPB4 MYORG ZBTB25 SLC1A6 ABCA6 KIF6 ACSF3 C2orf81
DPY19L2P2 RAD51D ZNF234 SPATA17 SMG1P7 FRK FSIP2 EFHC1 RP11-9J18.1 LRCH3 RPL32P3 CLN5 ZBTB8B NOTCH2NLA CACNG8 WDPCP TMEM192 MAGI2 SLC7A14 NKTR GK5 ZNF440 LINC02898 TBCK APOL4
MED28 ORC4 SAG ZNF557 FOXL2NB RP11-226E21.4 POC1B TVP23C CA5B ALPK1 OPHN1 LRRC57 ZNF85 CC2D2A GOLGA2P5 ATP9B TSPAN10 TET2 WHAMMP2 GPR82 GSG1 ZNF675 ARL10 CHST12 LHFPL5
BAZ2B KCNE4 REV3L RP11-308D16.2 THAP6 RP11-646I6.3 RABGAP1L C4orf36 ARID1B HTN3 INTU DYNAP ZNF383 ZC3H11D CDKL5 HTN1 RP11-1023L17.1 DDHD1 GLIPR1L2 TMEM45A ZNF844 PGBD2 RP11-111M22.2 EXOSC6 AC008072.1
SSTR2 GTF2IP7 PAPPA PCBD2 ZNF471 ZNF529 HTRA4 COL28A1 AC073333.1 ATAD2B BLOC1S6 CA5A ZNF320 ZNF677 USP49 TMEM212 ZNF773 AC009060.1 RP11-437B10.1 HLA-L TRIM72 UBAP1L FBXL2 GPR137C RP11-484L7.2
PTCHD1 KCNV1 PCDHGA8 TCF23 KRABD5 LRP2BP LONRF2 AL136097.1 CFAP70 CSPG4P12 SPATA31G1 PPP2R2B SCAI ZBTB37 L3MBTL1 RP11-153M7.3 DLEU1 CATSPERG BBIP1 ZNF429 ZNF527 ZNF426 TMEM266 N4BP2L2 TRMT10B
